Pathway: Noncanonical Wnt signaling pathway
Species: Rattus norvegicus
Database: NCI-Nature Pathway Interaction Database, Enrichment Map gene sets
Note: members projected from human orthologs

Genes (25):
- Tab2 (TGF-beta activated kinase 1/MAP3K7 binding protein 2)
- Fzd6 (frizzled class receptor 6)
- Prkcz (protein kinase C, zeta)
- Arrb2 (arrestin, beta 2)
- Flna (filamin A)
- Map3k7 (mitogen activated protein kinase kinase kinase 7)
- Fzd5 (frizzled class receptor 5)
- Ror2 (receptor tyrosine kinase-like orphan receptor 2)
- Yes1 (YES proto-oncogene 1, Src family tyrosine kinase)
- Rhoa (ras homolog family member A)
- Mapk9 (mitogen-activated protein kinase 9)
- Rac1 (Rac family small GTPase 1)
- Daam1 (dishevelled associated activator of morphogenesis 1)
- Fzd2 (frizzled class receptor 2)
- Chd7 (chromodomain helicase DNA binding protein 7)
- Camk2a (calcium/calmodulin-dependent protein kinase II alpha)
- Pparg (peroxisome proliferator-activated receptor gamma)
- Nlk (nemo like kinase)
- Csnk1a1 (casein kinase 1, alpha 1)
- Mapk8 (mitogen-activated protein kinase 8)
- Wnt5a (Wnt family member 5A)
- Dvl1 (dishevelled segment polarity protein 1)
- Cthrc1 (collagen triple helix repeat containing 1)
- Dvl3 (dishevelled segment polarity protein 3)
- Mapk10 (mitogen activated protein kinase 10)
